microRNA set: regulation of glucose transmembrane transport
Species: Mus musculus
Database: miEAA, miRPathDB GO Biological process mature

microRNAs (2):
- mmu-miR-186-5p
- mmu-miR-142a-5p
